Kinase: MST1R (macrophage stimulating 1 receptor)
Species: Homo sapiens
Database: KEA3, The Kinase Library library
Content: substrates predicted from peptide-array kinase motifs

Predicted substrates (69):
- MERTK (MER proto-oncogene, tyrosine kinase)
- SLC20A2 (solute carrier family 20 member 2)
- GDI2 (GDP dissociation inhibitor 2)
- CREBBP (CREB binding lysine acetyltransferase)
- DDR2 (discoidin domain receptor tyrosine kinase 2)
- TRIM25 (tripartite motif containing 25)
- DYRK1A (dual specificity tyrosine phosphorylation regulated kinase 1A)
- LSR (lipolysis stimulated lipoprotein receptor)
- ARHGEF5 (Rho guanine nucleotide exchange factor 5)
- SH2D3C (SH2 domain containing 3C)
- ARHGAP32 (Rho GTPase activating protein 32)
- DDR1 (discoidin domain receptor tyrosine kinase 1)
- ADD2 (adducin 2)
- ARHGAP30 (Rho GTPase activating protein 30)
- LPXN (leupaxin)
- JAK3 (Janus kinase 3)
- HRH1 (histamine receptor H1)
- CIRBP (cold inducible RNA binding protein)
- THRB (thyroid hormone receptor beta)
- LPP (LIM domain containing preferred translocation partner in lipoma)
- PHB2 (prohibitin 2)
- PLPPR4 (phospholipid phosphatase related 4)
- FCHO1 (FCH and mu domain containing endocytic adaptor 1)
- MYLK (myosin light chain kinase)
- TLN1 (talin 1)
- SGMS2 (sphingomyelin synthase 2)
- DYRK1B (dual specificity tyrosine phosphorylation regulated kinase 1B)
- PALS1 (protein associated with LIN7 1, MAGUK p55 family member)
- RAPH1 (Ras association (RalGDS/AF-6) and pleckstrin homology domains 1)
- PM20D2 (peptidase M20 domain containing 2)
- IRS2 (insulin receptor substrate 2)
- PLXNB1 (plexin B1)
- DLG5 (discs large MAGUK scaffold protein 5)
- RB1 (RB transcriptional corepressor 1)
- ITSN1 (intersectin 1)
- TNS3 (tensin 3)
- NTRK1 (neurotrophic receptor tyrosine kinase 1)
- KCNN1 (potassium calcium-activated channel subfamily N member 1)
- LAMTOR1 (late endosomal/lysosomal adaptor, MAPK and MTOR activator 1)
- GTF2F2 (general transcription factor IIF subunit 2)
- NTRK2 (neurotrophic receptor tyrosine kinase 2)
- AXL (AXL receptor tyrosine kinase)
- CSF2RB (colony stimulating factor 2 receptor subunit beta)
- SMG8 (SMG8 nonsense mediated mRNA decay factor)
- PRKCD (protein kinase C delta)
- PTBP1 (polypyrimidine tract binding protein 1)
- DOCK10 (dedicator of cytokinesis 10)
- STARD13 (StAR related lipid transfer domain containing 13)
- MPP7 (MAGUK p55 scaffold protein 7)
- OTUD4 (OTU deubiquitinase 4)
- CD3E (CD3 epsilon subunit of T-cell receptor complex)
- DCBLD1 (discoidin, CUB and LCCL domain containing 1)
- USP31 (ubiquitin specific peptidase 31)
- RALGPS2 (Ral GEF with PH domain and SH3 binding motif 2)
- SRSF9 (serine and arginine rich splicing factor 9)
- IRS1 (insulin receptor substrate 1)
- DLG3 (discs large MAGUK scaffold protein 3)
- NOX5 (NADPH oxidase 5)
- DOK3 (docking protein 3)
- WWP2 (WW domain containing E3 ubiquitin protein ligase 2)
- ARAF (A-Raf proto-oncogene, serine/threonine kinase)
- ACLY (ATP citrate lyase)
- ARNT (aryl hydrocarbon receptor nuclear translocator)
- HDAC1 (histone deacetylase 1)
- NTRK3 (neurotrophic receptor tyrosine kinase 3)
- SNRPA1 (small nuclear ribonucleoprotein polypeptide A')
- ANXA2 (annexin A2)
- UMPS (uridine monophosphate synthetase)
- ANXA11 (annexin A11)
